GOBP_MATURATION_OF_5_8S_RRNA_FROM_TRICISTRONIC_RRNA_TRANSCRIPT_SSU_RRNA_5_8S_RRNA_LSU_RRNA
Mus musculus, MSigDB 2026.2.Mm, GO biological process

maturation of 5.8S rRNA from tricistronic rRNA transcript (SSU-rRNA, 5.8S rRNA, LSU-rRNA)

Exact source: GO:0000466

Members (30):
Abt1, Bop1, Eri1, Eri2, Eri3, Exosc1, Exosc10, Exosc2, Exosc3, Exosc7, Exosc8, Exosc9, Fcf1, Ftsj3, Kri1, Nol9, Nop9, Npm1, Nsa2, Pes1, Rcl1, Rpf1, Rpl37, Rpp40, Rps21,
Rrp15, Rrp9, Rrs1, Urb1, Wdr12
